# translation repressor activity

Organism: Dictyostelium discoideum
Source: Gene Ontology annotations
Aspect: molecular function
Evidence codes: IBA biological aspect of ancestor

Antagonizes ribosome-mediated translation of mRNA into a polypeptide.

Genes annotated directly (1):
- febA (hypothetical protein): enables, IBA

Further genes annotated to more specific terms (2):
DDB_G0279309, DDB_G0284475

Identifier: GO:0030371
Parent terms: is a translation regulator activity
Child terms with annotated genes: mRNA regulatory element binding translation repressor activity (2)
